malignant glioma
Homo sapiens, miEAA, MNDR precursor

microRNAs (276):
hsa-let-7b, hsa-let-7d, hsa-let-7e, hsa-let-7f-1, hsa-let-7g, hsa-let-7i, hsa-mir-100, hsa-mir-106a, hsa-mir-106b, hsa-mir-10a, hsa-mir-10b, hsa-mir-1185-1, hsa-mir-1224, hsa-mir-1225, hsa-mir-1226, hsa-mir-1227, hsa-mir-1228, hsa-mir-1229, hsa-mir-1234, hsa-mir-1237, hsa-mir-1238, hsa-mir-125a, hsa-mir-125b-1, hsa-mir-126, hsa-mir-127,
hsa-mir-1287, hsa-mir-129-1, hsa-mir-129-2, hsa-mir-1296, hsa-mir-130a, hsa-mir-130b, hsa-mir-132, hsa-mir-134, hsa-mir-135b, hsa-mir-136, hsa-mir-139, hsa-mir-140, hsa-mir-141, hsa-mir-142, hsa-mir-143, hsa-mir-144, hsa-mir-145, hsa-mir-146a, hsa-mir-146b, hsa-mir-148a, hsa-mir-148b, hsa-mir-149, hsa-mir-150, hsa-mir-151a, hsa-mir-152,
hsa-mir-154, hsa-mir-155, hsa-mir-15a, hsa-mir-15b, hsa-mir-17, hsa-mir-181a-2, hsa-mir-181c, hsa-mir-181d, hsa-mir-182, hsa-mir-183, hsa-mir-184, hsa-mir-185, hsa-mir-186, hsa-mir-187, hsa-mir-188, hsa-mir-18a, hsa-mir-18b, hsa-mir-1908, hsa-mir-191, hsa-mir-192, hsa-mir-193a, hsa-mir-193b, hsa-mir-195, hsa-mir-196b, hsa-mir-197,
hsa-mir-199b, hsa-mir-19a, hsa-mir-200a, hsa-mir-200b, hsa-mir-200c, hsa-mir-202, hsa-mir-204, hsa-mir-205, hsa-mir-20a, hsa-mir-20b, hsa-mir-21, hsa-mir-210, hsa-mir-211, hsa-mir-2116, hsa-mir-212, hsa-mir-214, hsa-mir-215, hsa-mir-217, hsa-mir-22, hsa-mir-221, hsa-mir-222, hsa-mir-223, hsa-mir-224, hsa-mir-23a, hsa-mir-23b,
hsa-mir-24-1, hsa-mir-25, hsa-mir-26a-2, hsa-mir-26b, hsa-mir-27a, hsa-mir-27b, hsa-mir-28, hsa-mir-296, hsa-mir-299, hsa-mir-29a, hsa-mir-29b-1, hsa-mir-29c, hsa-mir-301a, hsa-mir-302a, hsa-mir-302b, hsa-mir-302c, hsa-mir-302d, hsa-mir-30a, hsa-mir-30b, hsa-mir-30c-2, hsa-mir-30d, hsa-mir-30e, hsa-mir-31, hsa-mir-3124, hsa-mir-3162,
hsa-mir-32, hsa-mir-324, hsa-mir-326, hsa-mir-328, hsa-mir-330, hsa-mir-331, hsa-mir-335, hsa-mir-337, hsa-mir-338, hsa-mir-339, hsa-mir-33a, hsa-mir-33b, hsa-mir-340, hsa-mir-342, hsa-mir-345, hsa-mir-34a, hsa-mir-34b, hsa-mir-34c, hsa-mir-361, hsa-mir-3613, hsa-mir-3614, hsa-mir-362, hsa-mir-363, hsa-mir-365a, hsa-mir-3663,
hsa-mir-367, hsa-mir-3675, hsa-mir-3679, hsa-mir-369, hsa-mir-370, hsa-mir-372, hsa-mir-373, hsa-mir-374b, hsa-mir-375, hsa-mir-376b, hsa-mir-376c, hsa-mir-377, hsa-mir-379, hsa-mir-380, hsa-mir-381, hsa-mir-382, hsa-mir-383, hsa-mir-409, hsa-mir-410, hsa-mir-411, hsa-mir-412, hsa-mir-423, hsa-mir-424, hsa-mir-425, hsa-mir-431,
hsa-mir-432, hsa-mir-433, hsa-mir-449b, hsa-mir-452, hsa-mir-454, hsa-mir-455, hsa-mir-4655, hsa-mir-4725, hsa-mir-483, hsa-mir-485, hsa-mir-487b, hsa-mir-488, hsa-mir-489, hsa-mir-490, hsa-mir-491, hsa-mir-493, hsa-mir-494, hsa-mir-495, hsa-mir-497, hsa-mir-498, hsa-mir-501, hsa-mir-502, hsa-mir-503, hsa-mir-504, hsa-mir-505,
hsa-mir-506, hsa-mir-508, hsa-mir-510, hsa-mir-511, hsa-mir-513b, hsa-mir-517a, hsa-mir-517b, hsa-mir-517c, hsa-mir-518c, hsa-mir-518d, hsa-mir-518e, hsa-mir-518f, hsa-mir-519b, hsa-mir-519c, hsa-mir-519d, hsa-mir-519e, hsa-mir-520a, hsa-mir-520b, hsa-mir-520c, hsa-mir-520d, hsa-mir-520e, hsa-mir-520f, hsa-mir-520g, hsa-mir-523, hsa-mir-524,
hsa-mir-525, hsa-mir-526b, hsa-mir-532, hsa-mir-539, hsa-mir-542, hsa-mir-545, hsa-mir-548b, hsa-mir-551b, hsa-mir-570, hsa-mir-574, hsa-mir-582, hsa-mir-584, hsa-mir-589, hsa-mir-590, hsa-mir-593, hsa-mir-597, hsa-mir-603, hsa-mir-615, hsa-mir-616, hsa-mir-619, hsa-mir-624, hsa-mir-625, hsa-mir-627, hsa-mir-628, hsa-mir-629,
hsa-mir-642b, hsa-mir-650, hsa-mir-652, hsa-mir-654, hsa-mir-655, hsa-mir-656, hsa-mir-659, hsa-mir-660, hsa-mir-668, hsa-mir-671, hsa-mir-675, hsa-mir-7-1, hsa-mir-758, hsa-mir-766, hsa-mir-767, hsa-mir-769, hsa-mir-770, hsa-mir-877, hsa-mir-885, hsa-mir-92b, hsa-mir-93, hsa-mir-95, hsa-mir-96, hsa-mir-98, hsa-mir-99a,
hsa-mir-99b
